# hsa-miR-320b

Organism: Homo sapiens
Source: Harmonizome dataset TargetScan Predicted Conserved microRNA Targets
Set type: microRNA
Association: target gene-microRNA associations predicted using conserved miRNA seed sequences
Measurement: association by computational motif search

Genes (786):
CCR7, PLEKHA5, MLLT3, KCNS3, BOD1L1, MED21, RBM24, SPOPL, KIAA0825, PLPPR1, DAZAP1, RIT1, CDH20, TIMM8B, CDK13, COPS2, RASA1, ITPK1, SLC28A3, TANC1, ARFIP1, ARL8B, DHX15, VDAC1, GNAI1,
RGS9BP, NKX2-4, NR2E3, CCDC152, ASH2L, CTSV, NPAS2, KDSR, TSC22D4, PCDH19, PBX3, RCN2, SMARCD2, SLCO1A2, RAI2, KITLG, BMPR1A, SEC63, NRK, OSTC, PHF1, PRKAG2, PTEN, CDK6, LIMCH1,
MRFAP1, ZDHHC15, BANP, NABP1, C4orf33, GMCL1, RAC1, RAD21, GABPB1, IPO5, GOLGA1, TRIAP1, EIF2B1, GLIS3, PBX1, IGF2BP3, HAS3, MTMR12, FANCF, SNTB1, TPM3, VPS37B, PALM2AKAP2, EREG, FOXQ1,
QSOX2, ARMCX2, KIF26A, TAMALIN, ING5, MN1, CYRIB, AKAIN1, DLX1, DCC, PCSK6, NCAPD3, ALKBH5, TGOLN2, TMEM108, MINDY2, KDM7A, HELZ, OLIG3, LMO3, TRAPPC8, HECA, RAB3GAP2, ZSWIM6, CHIC1,
ARPP19, RUSF1, LAMP1, SLC6A8, ARF1, PLXNC1, LHFPL3, CKAP5, N4BP1, POPDC1, SCOC, SFTA3, VIM, SECISBP2L, PCSK7, ZC3H12C, PSMF1, MSI2, MYL12A, BMP6, MIER3, RASSF8, NRN1, KLHL36, VSTM4,
IRF6, RANBP2, RCBTB2, DLGAP4, ZFP91, TSHZ3, FLRT3, PARP8, ALG9, HEY1, SLITRK3, PPP2R2C, EPO, RAP1A, ZNF280C, KIAA1549, SUPT16H, PAK5, ELAPOR1, STUM, ARMC1, PRPS1, MAGOHB, SGCB, RAPGEFL1,
EYA3, DBN1, CNKSR2, FAM8A1, DNER, BMI1, WTAP, NALF1, ANKRD13A, MYEF2, ATG14, COMMD3-BMI1, RAD23B, STAG2, SYNGR2, SASH1, FHIP2A, IFT57, STX3, TMEM106B, CAPRIN1, LNPK, CTPS1, ST6GAL2, FUS,
PYGO2, DHDDS, EFS, HSF5, HIVEP2, USP12, USP44, GTPBP2, TMEM47, PLK3, DUSP16, KLF13, NAP1L5, LOXL3, SMIM15, ZNF3, SH2B3, SMG7, EYA4, ZDHHC3, GPR107, SPTSSA, NR2C2, VLDLR, GSPT2,
HLTF, ATP2A3, ZC3H7B, C8orf88, SNX16, WDTC1, PRKG1, CYTH1, MTSS1, RPL15, TWF1, ATL3, SEMA3A, CDH2, XPO1, WLS, CREB5, PTGER3, MEX3B, MAP1LC3B, ATF7IP2, ZIC3, ARPC5, DCAF10, HOXA10,
DENND5B, ZCCHC8, PIGK, EIF4B, FRAS1, SMU1, GSPT1, DISP3, NONO, MAPK9, YES1, VPS39, RAB27A, TOR1AIP2, RETSAT, SLC48A1, TOMM70, ST3GAL1, TRAF7, MAPK8IP3, CBLN1, OLA1, GHITM, ATP6V1A, PPP1R16B,
BLCAP, RRP1B, KLHDC10, PARD3B, ZNF652, CISD1, DICER1, PARD6B, TMEM64, SHMT1, CLASP1, AP3M1, RAPH1, TPD52L2, NRL, HNRNPH1, RAB11A, CNOT4, EEF1AKMT2, SLC17A5, CRYBG1, EMILIN2, TFAP2B, SETD6, UBE2D3,
LZTS3, NDRG3, CALD1, POLE4, SHTN1, SH3RF1, HNRNPC, ONECUT1, HSPA4, PTPRB, NXT2, ERMN, WARS2, TENT4B, ESRRG, ECPAS, POLE3, C1QL3, MTDH, HACD3, POU2F2, IRAK2, ADCYAP1, WAC, RHOBTB3,
TBC1D15, XKRX, PAN3, MTAP, MRPS25, NAA20, ZNF281, SKIDA1, ENAH, MIER1, YWHAQ, LRRFIP1, HIPK3, HS6ST1, SNTB2, HOXB4, CEMIP2, YWHAZ, PFKM, CMPK1, LRRC4, NPC1, CSNK1E, MBD2, TNKS2,
SHISA7, TANC2, CNOT7, RETREG1, SALL2, TIPARP, PTBP3, SPCS2, S1PR1, KMT5B, GXYLT1, CMTM4, SENP5, JAKMIP3, MAGI1, SOBP, MMP16, BMP3, MZT1, ANGPTL1, GARIN3, CHGA, SLC6A6, CUX1, SRSF7,
SATB2, ELL2, NEDD4L, UNC5A, RBBP6, TPD52, GNE, SRRM1, TMT1A, CDC73, ATP11A, RXRA, RGS5, MEGF11, SMAP1, CPEB3, THSD7A, XIAP, SORBS2, LRRTM1, RBBP5, SDHC, PARD6G, IPO7, SH3KBP1,
MMUT, AGFG1, ZNF664, ARL5A, MTRNR2L1, RNF150, CHMP4C, SIX2, CPEB1, LMLN, PRKAR1A, ZNF398, ARHGEF39, ACTL6A, SH2D4B, PCDH9, CBL, RAB39B, SELENON, YWHAG, RBPJ, POU3F2, CLASP2, TRIM32, SAMD4A,
SLC7A14, LRP6, ABHD13, WWTR1, CEP68, DIP2C, C1GALT1, TNKS, RMDN3, USP14, ZNF512, CHST8, CSNK1G3, SIAH2, PCSK1, DNAJA2, TRIM36, RELL1, TC2N, SAT1, SREK1IP1, ELOVL6, TNPO1, FOXM1, MYH10,
DMD, STK4, PCDHA7, FSD1L, SLC71A1, TRABD2B, VKORC1L1, SUZ12, CRKL, PCDHA10, PCDHA11, PCDHA12, PCDHA13, CTSB, FIGN, PCDHA9, PCDHA3, TUBA8, PCDHA1, MYT1L, PCDHA6, GGCX, PCDHA2, PCDHAC1, PCDHA8,
PCDHAC2, PCDHA5, PCDHA4, AK4, CYLD, BICD2, TRIM41, CDKN1C, FAM120C, PPM1H, RAD9A, APPL2, FAM135B, TBX2, DCUN1D4, TPBG, PDCD4, ADGRE5, CLCN5, MAPK1IP1L, WDR1, NEK9, OSBPL3, UBXN4, BANF1,
KRIT1, IRAK3, CCDC117, FBXW7, MDK, YIPF5, UNKL, PPP1R3F, RAB14, PLK2, TFCP2, DCP1A, SND1, CANX, DHX40, HIF1AN, RUNX1, SORCS1, THUMPD3, MSANTD4, PPIL2, PER2, WDR3, KCMF1, CPD,
SRGAP2, PHC1, APBA2, ZFHX4, MYO10, MBLAC2, WNK1, ENPEP, PHOX2B, WIPF3, PRRG1, SESTD1, BHLHE22, SLC25A12, ZCCHC2, VGLL3, OXSR1, GOLGA3, GNAZ, EGR3, ABCG1, RAB3D, KLLN, CD59, ATP13A3,
RYR3, SDK1, B3GALNT2, ARHGAP44, GOT2, SLC35C1, MEIS2, MGRN1, SIN3A, TMEM167B, FXR1, C17orf75, IGF1, PTCHD1, KDM5A, CYBRD1, YAF2, USP46, ARHGAP26, CXCL14, SMAP2, AUTS2, PPP1R11, CALM3, FLNC,
NR1D2, DPYSL3, ID4, CAMTA1, PID1, TNRC6C, E2F1, NSMF, TASOR, CHTF8, STIM2, HIC2, DTNA, KAT6B, SOX4, SPATA18, CNBP, PHF8, MEX3D, TFAP2C, NCDN, KCTD9, GPBP1, PPP1CB, YTHDF1,
GLRA3, DCAF12, INSM1, TSC22D3, H3-3B, STK24, CBLL1, MID1, ITGB3, SUPT7L, PDS5A, B4GALT6, CERT1, MB21D2, TGFBR2, SMARCC1, GPR88, BAK1, SMARCE1, SFMBT1, GMFB, TAOK1, ARID5B, IDE, ETS2,
CHFR, YIPF6, TMEM121B, EPN2, CHMP7, NALF2, SSPN, SERBP1, PDE12, RNF125, PLCG1, PLAG1, PPP2R5B, CACNG2, TLK2, SKAP2, NUFIP2, NLN, POU3F1, PIK3R1, AGPAT3, DESI2, RBMS3, SYNCRIP, MOB3B,
LPIN3, MRTFB, NIPA1, SHB, NAA40, BCAP29, ULK1, ANKRD52, HS2ST1, SESN2, RREB1, WWC2, ANKFY1, MTF1, SUSD6, IKZF2, CAVIN1, APBB2, ETV1, MYRF, ARL4A, NEXMIF, SLC5A3, CRK, TMEM151B,
E2F3, ENY2, HAPLN1, FUT9, GDAP1, ZFP36L1, CSRNP3, DGKE, IL6R, BAHD1, SLC25A36, FBXO28, CCND2, DNAJC3, RSU1, BCAT1, AGPS, MIDEAS, BICDL2, RELT, EVI5, MMP19, PHTF2, ACAP2, RAP2B,
UBE2Z, E2F7, KIF3C, ZMIZ1, MOB3C, RBM33, SMG1, ATAD2B, VPS36, TBL1X, SYT11, NRP1, FZD3, AIF1L, SAP30L, PAIP2B, PFKFB2, LDLRAD4, FAR1, TNRC6B, MCTS1, ARHGAP5, ANKH, ACVR2B, ITPRIPL2,
TSC1, SMURF1, CALN1, FAM199X, FGF9, INO80D, ONECUT2, MAPK1, TLL2, CSRNP2, GRB2, EIF5A2, PELI2, ZBTB33, PI15, PHIP, KCTD2, ZNF516, SCAI, FRMPD4, TFCP2L1, C21orf91, ATRX, SREK1, SPTLC2,
PDE4D, HYCC2, LIN7C, ZDHHC21, TBL1XR1, RETREG2, TMCC1, ZMAT3, RIMS4, GID4, PURB, FAM117B, TGFBR1, PDK3, DIXDC1, MTCL2, ILDR2, GNS, POU2F1, PDE10A, HIPK2, ADGRL1, PCGF5, IGF1R, RAP2C,
DCBLD2, SMAD4, NFIA, DNAJC16, SLC22A3, DOK6, ICMT, BRWD3, NEGR1, CNOT6, MBNL3, SP1, OTUD7B, PGR, FOXO3, PCGF3, STRN, PRTG, BBX, CNOT6L, PPARGC1B, RUNX1T1, HDAC4, AKT3, ATF7,
CREBRF, CACNA1C, CYTH3, MEX3A, CACNA1E, SF3B3, DLG2, NR3C1, SRRM4, MKLN1, TSPYL5

Link: http://www.targetscan.org/cgi-bin/targetscan/vert_70/targetscan.cgi?mirg=hsa-miR-320b
